Organism: Mus musculus
Source: miEAA, GO Annotations indirect mature

microRNAs (43):
- mmu-miR-466l-5p
- mmu-miR-34b-5p
- mmu-miR-466d-5p
- mmu-miR-3089-5p
- mmu-miR-149-5p
- mmu-miR-3090-3p
- mmu-miR-136-5p
- mmu-miR-298-5p
- mmu-miR-3082-5p
- mmu-miR-139-5p
- mmu-miR-759
- mmu-miR-362-5p
- mmu-miR-340-5p
- mmu-miR-466i-5p
- mmu-miR-15a-5p
- mmu-miR-292a-5p
- mmu-miR-10b-5p
- mmu-miR-1199-5p
- mmu-miR-741-3p
- mmu-miR-339-5p
- mmu-miR-758-3p
- mmu-miR-665-3p
- mmu-miR-876-5p
- mmu-miR-5135
- mmu-miR-592-5p
- mmu-miR-181a-5p
- mmu-miR-882
- mmu-miR-290a-5p
- mmu-miR-599
- mmu-let-7b-5p
- mmu-miR-185-5p
- mmu-miR-466n-5p
- mmu-miR-804
- mmu-miR-1970
- mmu-miR-1195
- mmu-miR-10a-5p
- mmu-miR-706
- mmu-miR-363-5p
- mmu-miR-669n
- mmu-miR-3059-5p
- mmu-miR-466k
- mmu-miR-3473a
- mmu-miR-709

microRNA set: alpha-mannosidase activity (GO:0004559)
